receptor clustering
Sus scrofa, Gene Ontology annotations

The receptor metabolic process that results in grouping of a set of receptors at a cellular location, often to amplify the sensitivity of a signaling response.

Identifier: GO:0043113
Parent terms: is a protein localization to membrane
Child terms with annotated genes: skeletal muscle acetylcholine-gated channel clustering (3); neurotransmitter-gated ion channel clustering (4); neurexin clustering involved in presynaptic membrane assembly (1); neuroligin clustering involved in postsynaptic membrane assembly (1)
Aspect: biological process
Evidence codes: IBA biological aspect of ancestor; IEA electronic annotation; ISS sequence or structural similarity

Genes annotated directly (8):
- AGRN (agrin): involved in, IEA; IBA
- CD53 (CD53 molecule): involved in, IEA
- DLG1 (discs large MAGUK scaffold protein 1): involved in, IBA
- ERBIN (erbb2 interacting protein): involved in, IBA
- ITGAL (integrin subunit alpha L): involved in, IEA
- ITGB2 (integrin subunit beta 2): involved in, IEA
- PTN (pleiotrophin): involved in, ISS; IEA
- SCRIB (scribble planar cell polarity protein): involved in, IBA

Further genes annotated to more specific terms (8):
- CDH2 (cadherin 2)
- FNTA (farnesyltransferase, CAAX box, subunit alpha)
- GPHN (gephyrin)
- LHFPL4 (LHFPL tetraspan subfamily member 4)
- LRP4 (LDL receptor related protein 4)
- MUSK (muscle associated receptor tyrosine kinase)
- NLGN1 (neuroligin 1)
- SHISA7 (shisa family member 7)
